core promoter sequence-specific DNA binding (GO:0001046)
Caenorhabditis elegans, WormEnrichr library GO Molecular Function 2018

Set type: genes annotated to a Gene Ontology molecular function

Genes (10):
C18B2.4, F10E7.11, F23H11.2, lin-40, lin-54, mab-3, T07F8.4, tbp-1, tlf-1, wbp-2
